Fazio-Londe disease
Mus musculus, Alliance of Genome Resources disease annotations

A progressive bulbar palsy that is characterized by motor, sensory and cranial neuronopathy and that has material basis in homozygous mutation in the C20ORF54 gene on chromosome 20p13.

Identifier: DOID:0080632
Synonyms: childhood progressive bulbar palsy; Fazio Londe syndrome; progressive bulbar palsy of childhood; riboflavin transporter deficiency neuronopathy
Parent terms: is a autosomal recessive disease; is a progressive bulbar palsy
Evidence codes: IEA electronic annotation

Associated genes (1):
- Slc52a3 (solute carrier protein family 52, member 3): implicated via orthology, IEA based on SLC52A3 (Hsa)
